Organism: Homo sapiens
Source: ChEA3 tissue library, skin
Content: genes co-expressed with the factor in samples of this tissue

Co-expressed genes (300):
ECE1, OSMR, NDST1, PLXNB2, LRP10, ZFAND3, MYO1C, MAPKAPK2, LAMP1, EHD2, MAP4, MRC2, TNFRSF1A, P4HB, KIRREL1, HSPG2, CDC42BPB, APP, CNOT12, QSOX1, MMP14, LAMC1, CTIF, RRBP1, COL16A1,
PACS1, MAN2B2, GBF1, MYH9, CTDSP2, TLN1, PIEZO1, LRP1, TMEM184B, NFE2L1, MTSS2, GNAI2, STIM1, GRINA, CNTNAP1, GLIS2, SEC61A1, PIP5K1C, BCL9L, AP2A1, ADGRA2, IGFBP4, LAMB2, HDLBP, CYB5R3,
PDGFRB, MGAT4B, TFE3, ZYX, FBLN2, TPCN1, ABL1, NUCB1, SRC, COL6A1, MLLT1, ATN1, CD151, A4GALT, FAM120A, TPM4, ZC3H7B, ERGIC1, PPP1R9B, IGF2R, ATRN, APLP2, RAB11FIP5, PEA15, GPR107,
ENG, DLST, ZER1, ACTN1, GRN, WDTC1, SDF4, OSBPL5, EXT2, PTK7, GPC1, MEGF6, HGSNAT, MMP2, FLNA, CAMTA2, SH3PXD2A, SLC38A10, COL6A2, COL12A1, ACTN4, SHC1, SLC9A1, MYOF, WASF2,
EVC, ADD1, CSF1, EVI5L, IL13RA1, MXRA7, YAP1, GJD3, RAB5C, DLGAP4, STC2, TNRC18, SEC16A, IDUA, NFIX, LASP1, ZDHHC5, DKK3, ATP2A2, SORBS3, PRKACA, PTPN23, PPP1R18, CLIP2, GNA11,
DAB2IP, COL1A1, GNB1, ELF4, RIPOR1, PLXND1, CD248, ZNF865, PXDN, ARHGAP23, ARHGEF2, VASN, ZDHHC7, TRIM8, TLE5, AP2A2, TSPAN9, TGFBR2, TNS2, CIC, NCOR2, TTC7A, PAM, IRS1, ARSA,
INF2, TPD52L2, GAA, RELA, EFEMP2, RAB3IL1, GNA12, ABLIM3, MBTPS1, NID1, SUN2, ADCY3, SCYL1, TP53I11, PODN, RARA, GAS6, CIZ1, OS9, SNX33, MEGF8, SLC39A13, SQSTM1, MEF2D, TGOLN2,
TRIM25, RAB11FIP3, CHPF2, CLSTN1, UBE2Z, NIBAN2, MGAT1, CTDSP1, PNPLA2, ARHGAP21, CLPTM1, EMILIN1, SKI, FURIN, PCDHGB5, FTH1, ADAM33, CHMP4B, COL8A2, KANK2, DMPK, SYNPO, TGFB1, CAPN2, AEBP1,
FBLN1, CANT1, FMOD, VPS37C, RAB35, MYL9, FAM20C, SELENON, NFATC4, MAST2, CAVIN1, ZDHHC1, CHD3, LMF2, FLII, NOMO1, SLC16A3, ISY1-RAB43, HNRNPUL2-BSCL2, ADAMTS2, TMEM43, AC027682.1, LRRC32, CUEDC1, PLEKHM1,
G6PD, AFAP1, HEG1, TRAM1, SLC12A4, TBC1D9B, TRAM2, CEMIP, ANO6, MRTFA, ZBTB47, TESK1, SYVN1, LRP5, PLBD2, MPZL1, ABCC1, TRIP10, FHIP2B, JDP2, TXNDC11, IGFBP5, EHD1, PCOLCE, CERCAM,
NCSTN, RP11-1212A22.1, FAM168B, PLEKHM2, B4GALT1, MRGPRF, TBC1D2B, CEBPB, AHCYL1, UBXN6, NFIC, PINK1, RP11-989E6.13, EHBP1L1, ARHGAP35, RP11-958N24.1, MSN, MXRA8, NUMBL, JAK1, RAI1, ATF6B, PCDHGB7, ANPEP, SCAMP4,
SIN3B, LOXL1, IQSEC2, CREB3L1, CAPNS1, CEP170B, MAPRE3, BMP1, C1R, RNH1, BCAR1, POFUT2, SBNO2, TPBG, CHPF, PARVA, CD81, PDLIM7, MGLL, UNC5B, TRIOBP, CDC42EP1, PATL1, ZSWIM8, MAP7D1

Transcription factor: EPAS1 (endothelial PAS domain protein 1)
